Organism: Homo sapiens
Source: miEAA, miRTarBase mature

microRNAs (14):
hsa-miR-640, hsa-miR-6790-3p, hsa-miR-3934-5p, hsa-miR-186-3p, hsa-miR-6821-3p, hsa-miR-125a-3p, hsa-miR-378a-5p, hsa-miR-371a-5p, hsa-miR-764, hsa-miR-520g-3p, hsa-miR-6778-3p, hsa-miR-1224-3p, hsa-miR-150-5p, hsa-miR-520h

microRNA set: MFSD11
